# GO0010923 negative regulation of phosphatase activity

Organism: Homo sapiens
Source: miEAA, miRWalk GO mature

microRNAs (62):
- hsa-miR-192-5p
- hsa-miR-92b-3p
- hsa-miR-339-5p
- hsa-miR-130b-3p
- hsa-miR-92a-3p
- hsa-miR-27b-3p
- hsa-miR-3679-3p
- hsa-miR-26b-5p
- hsa-miR-324-3p
- hsa-miR-10b-5p
- hsa-miR-877-3p
- hsa-miR-93-3p
- hsa-miR-940
- hsa-miR-484
- hsa-miR-132-3p
- hsa-miR-18a-3p
- hsa-miR-215-5p
- hsa-miR-320a-3p
- hsa-miR-125b-5p
- hsa-miR-99b-5p
- hsa-miR-204-5p
- hsa-miR-21-5p
- hsa-miR-106b-3p
- hsa-miR-124-3p
- hsa-miR-760
- hsa-miR-598-3p
- hsa-miR-378a-3p
- hsa-miR-196b-5p
- hsa-miR-93-5p
- hsa-miR-505-3p
- hsa-miR-335-5p
- hsa-miR-193a-3p
- hsa-miR-98-5p
- hsa-miR-331-3p
- hsa-miR-1-3p
- hsa-miR-183-5p
- hsa-miR-423-3p
- hsa-miR-197-3p
- hsa-miR-149-5p
- hsa-miR-769-3p
- hsa-let-7a-5p
- hsa-miR-148b-3p
- hsa-miR-103a-3p
- hsa-miR-125a-5p
- hsa-let-7b-5p
- hsa-miR-16-5p
- hsa-miR-18a-5p
- hsa-miR-186-5p
- hsa-miR-1296-5p
- hsa-miR-31-5p
- hsa-miR-550a-5p
- hsa-miR-455-3p
- hsa-miR-34a-5p
- hsa-miR-193b-3p
- hsa-miR-155-5p
- hsa-miR-301a-3p
- hsa-miR-126-3p
- hsa-miR-375-3p
- hsa-miR-30a-5p
- hsa-miR-128-3p
- hsa-miR-615-3p
- hsa-miR-10a-5p
